Organism: Homo sapiens
Source: Enrichr library BioPlex 2017
Set type: proteins that physically interact with the named protein or belong to its complex
Resource: http://bioplex.hms.harvard.edu/

Genes (72):
- LRP6 (LDL receptor related protein 6)
- PLXNA3 (plexin A3)
- SUSD1 (sushi domain containing 1)
- PGAP1 (post-GPI attachment to proteins inositol deacylase 1)
- CHST10 (carbohydrate sulfotransferase 10)
- ITGA2 (integrin subunit alpha 2)
- CNTNAP3 (contactin associated protein family member 3)
- ARSK (arylsulfatase family member K)
- EMC4 (ER membrane protein complex subunit 4)
- PTGFRN (prostaglandin F2 receptor inhibitor)
- POLL (DNA polymerase lambda)
- LRP1B (LDL receptor related protein 1B)
- PLXNA1 (plexin A1)
- ENTPD7 (ectonucleoside triphosphate diphosphohydrolase 7)
- MRC2 (mannose receptor C-type 2)
- LRP5 (LDL receptor related protein 5)
- SUSD3 (sushi domain containing 3)
- WDR54 (WD repeat domain 54)
- EOGT (EGF domain specific O-linked N-acetylglucosamine transferase)
- SLC25A10 (solute carrier family 25 member 10)
- ADAM21 (ADAM metallopeptidase domain 21)
- CD109 (CD109 molecule)
- SCARB2 (scavenger receptor class B member 2)
- SEMA4G (semaphorin 4G)
- FCGRT (Fc gamma receptor and transporter)
- DDX31 (DEAD-box helicase 31)
- SLC2A6 (solute carrier family 2 member 6)
- CCDC148 (coiled-coil domain containing 148)
- SEMA4D (semaphorin 4D)
- FAM234B (family with sequence similarity 234 member B)
- SNX27 (sorting nexin 27)
- ARSA (arylsulfatase A)
- LNPEP (leucyl and cystinyl aminopeptidase)
- EMC10 (ER membrane protein complex subunit 10)
- INSR (insulin receptor)
- SORL1 (sortilin related receptor 1)
- CACHD1 (cache domain containing 1)
- HBM (hemoglobin subunit mu)
- ISCA1 (iron-sulfur cluster assembly 1)
- MANBA (mannosidase beta)
- PLTP (phospholipid transfer protein)
- PTPRU (protein tyrosine phosphatase receptor type U)
- EMC3 (ER membrane protein complex subunit 3)
- NDST2 (N-deacetylase and N-sulfotransferase 2)
- CLSTN1 (calsyntenin 1)
- ADGRV1 (adhesion G protein-coupled receptor V1)
- NHLRC3 (NHL repeat containing 3)
- PLXNA2 (plexin A2)
- LIFR (LIF receptor subunit alpha)
- MOXD1 (monooxygenase DBH like 1)
- ITGA3 (integrin subunit alpha 3)
- CACNA2D2 (calcium voltage-gated channel auxiliary subunit alpha2delta 2)
- CERCAM (cerebral endothelial cell adhesion molecule)
- OSTM1 (osteoclastogenesis associated transmembrane protein 1)
- MET (MET proto-oncogene, receptor tyrosine kinase)
- CACNA2D1 (calcium voltage-gated channel auxiliary subunit alpha2delta 1)
- MICA (MHC class I polypeptide-related sequence A)
- VWDE (von Willebrand factor D and EGF domains)
- KCNIP4 (potassium voltage-gated channel interacting protein 4)
- PLXNB2 (plexin B2)
- TMEM67 (transmembrane protein 67)
- FRAS1 (Fraser extracellular matrix complex subunit 1)
- LEPR (leptin receptor)
- EPDR1 (ependymin related 1)
- BCHE (butyrylcholinesterase)
- CPE (carboxypeptidase E)
- TXNDC16 (thioredoxin domain containing 16)
- SEL1L3 (SEL1L family member 3)
- FAM234A (family with sequence similarity 234 member A)
- FREM2 (FRAS1 related extracellular matrix 2)
- HSPA5 (heat shock protein family A (Hsp70) member 5)
- AARS2 (alanyl-tRNA synthetase 2, mitochondrial)

Set: SCGB1D1
